Stage IIB Gallbladder Cancer AJCC v8
Homo sapiens, DisGeNET, all sources

UMLS: C4525301
Class: Neoplastic Process

Score 0.1 to 0.3 (3):
ERBB2, KRAS, TP53

Score below 0.1, mostly text-mined (364):
CYP1A1 VEGFA IL6 EGFR HIF1A PIK3CA PIK3CB PIK3CD PIK3CG SGCB AKT1 CCK EPHB2 MAPK1 TNF BCL2 CD44 CLIC1 CTNNB1 EZH2 GSTM1 MMP2 MMP9 OGG1 CD274
APOB CASP8 IDH1 PTEN UQCRFS1 ZFX PSCA RIPK1 RALBP1 WIF1 ABCG8 MIR143 APC BIRC3 BMI1 CDKN2A CEACAM5 CRP CCN2 CYP1B1 CYP7A1 DCC DUSP1 ERBB3 GABPA
GLI1 SFN GSTT1 HLA-A MYC NFE2L2 PGF ABCB1 SERPINB5 PIM1 PKM MAPK3 PTGS2 SPOCK1 STAT3 TGFB1 TLR2 TLR4 TPT1 VIM PROM1 PPIG KEAP1 KRR1 TBC1D9
PHLPP1 SSBP2 DKK3 HPGDS STOML2 SYTL2 MEG3 AFAP1-AS1 MALAT1 MIR145 MIR146B TPTE2P1 MINCR H3P10 NAT2 ACTB ADRA2A ADRB3 GRK2 JAG1 AGT AKT2 ALB ALCAM ALDH1A1
ANXA2 BIRC2 APRT FAS FASLG ATP5F1B AXL B2M BDNF BRAF CA9 CALM1 CALM2 CALM3 CCKAR KRIT1 CCNB1 CDC25A CDK2 CDK6 CDKN1A CDKN1C CDO1 CDX2 CETP
CCR5 CCR7 CLDN7 CR1 CSF3 CYP17A1 DNMT1 TYMP EGF EIF4E EMP3 STOM ERCC2 ESR1 FKTN FEN1 FGF3 VEGFD FOXL1 FOXM1 FLNC GATA6 GCNT2 GPC3 GOT1
GSTM3 GSTP1 HDAC1 HDGF HGF HK2 HLA-B HLA-C HSP90AA1 HSPD1 IL10 IL11 ITGA6 EIF6 JAK2 KPNA2 KRT19 STMN1 LASP1 LDHA LEP LEPR LIFR LPP TACSTD2
EPCAM SMAD3 MBD1 MCM2 MDM4 MFAP1 MGMT MIF MLH1 MPG ABCC1 MSH2 MSH3 MT-CO2 MTHFR MUC2 MYBL2 CEACAM6 NME1 NOS2 NT5E NTRK2 PA2G4 PC PDK1
PGK1 PGR PHB1 PIN1 PKLR PML POLG POU5F1 PPP1R10 PRKCE MAPK8 PSAP PVT1 RNASEL ROCK1 RPL6 S100A8 CCL18 CXCL12 MAP2K4 SFRP4 SHBG SHH HLTF SNAI1
SNCG SOD3 SREBF1 SST SULT2B1 TAC1 TACR1 TAGLN TCF12 TERT TGFBR2 TGM2 THBS1 TIMP1 TIMP2 TP53BP2 TP73 TPD52 TRAF3 TRO UCP2 VDR VEGFC VLDLR BEST1
XPC XRCC1 ZBTB16 ST8SIA4 HMGA2 AXIN2 BAP1 SOCS1 EIF3D CFLAR SPHK1 MBD2 SKAP2 CLDN1 IL32 CYP7B1 SCAMP1 CROCC FAM30A SCO2 ABCB6 HIPK3 DLC1 NDRG1 YAP1
CIB2 HTATIP2 OLFM4 TRIM31 RASSF1 NEDD4L BRD4 ELP5 CIZ1 ABI3BP TENM4 GNL3 PLEK2 LATS2 NOX1 FOXP1 BBC3 DKK2 UHRF1 PLCE1 CLDN18 CYP39A1 UBR5 HSD17B7 NLK
WWOX DLL4 RRN3 NSUN2 RNF125 PBRM1 TENM3 EIF5A2 TMPRSS4 TWNK SLC12A9 SEMA6A ACE2 FSD1 SLC25A22 CAMKMT CPEB4 PDCD1LG2 CLPTM1L ARHGAP24 FSD1L AKT1S1 TPTE2 CYTOR NEK7
CREBRF NMRAL2P MACC1 LINC01194 MIR136 MIR182 MIR19A MIR206 MIR223 MIR27A MIR29C MIR30A MIR30D MIR31 MIR33A MIR34A MIR342 MIR370 MIR372 MIR433 SNORA21 POU5F1P3 MNX1-AS1 POU5F1P4 UCA1
SNORA74B MIR33B MIR421 MIR570 MIR663A MUC5B MIR765 HOTAIR LINC01133 COMMD3-BMI1 LINC-ROR NPTN-IT1 IATPR GCASPC
